Organism: Homo sapiens
Source: Harmonizome
Significance values for all gene-SNP pairs testing likelihood that SNP affects gene expression

LIMCH1 (chr4_41346981_A_G_b38; SNP on Chromosome 4 (Genotype Tissue Expression, rs55981721))
HLA-DRB5 (chr6_32485781_T_G_b38; SNP on Chromosome 6 (Genotype Tissue Expression, rs9269235))
SOAT1 (chr11_108118975_C_T_b38; SNP on Chromosome 11 (Genotype Tissue Expression, rs7128286))
ABTB2 (chr11_34352750_C_T_b38; SNP on Chromosome 11 (Genotype Tissue Expression, rs10768068))
PWP2, GATD3 (chr21_44055608_G_C_b38; SNP on Chromosome 21 (Genotype Tissue Expression, rs9306172))
SPDYE16, UPK3B (chr7_76513555_A_G_b38; SNP on Chromosome 7 (Genotype Tissue Expression, rs2286989))
TUBG2 (chr17_42645388_G_T_b38; SNP on Chromosome 17 (Genotype Tissue Expression, rs12603358))
RPS23 (chr5_82273492_A_G_b38; SNP on Chromosome 5 (Genotype Tissue Expression, rs3739))
DDTL (chr22_23993034_C_A_b38; SNP on Chromosome 22 (Genotype Tissue Expression, rs7289655))
NAGA (chr22_42046231_C_T_b38; SNP on Chromosome 22 (Genotype Tissue Expression, rs133357))
HLA-DQA1 (chr6_32655295_A_G_b38; SNP on Chromosome 6 (Genotype Tissue Expression, rs9273320))
PIWIL2 (chr8_22299157_A_T_b38; SNP on Chromosome 8 (Genotype Tissue Expression, rs11785928))
TMEM52 (chr1_1927857_T_C_b38; SNP on Chromosome 1 (Genotype Tissue Expression, rs2748984))
NUDT14 (chr14_105177945_C_G_b38; SNP on Chromosome 14 (Genotype Tissue Expression, rs10140111))
ALG1L2 (chr3_130094219_T_C_b38; SNP on Chromosome 3 (Genotype Tissue Expression, rs10934906))
SPOCK3 (chr4_167616230_G_A_b38; SNP on Chromosome 4 (Genotype Tissue Expression, rs2319483))
PLA2G4B (chr15_41849286_G_T_b38; SNP on Chromosome 15 (Genotype Tissue Expression, rs1197666))
HLA-DRB5 (chr6_32604024_A_G_b38; SNP on Chromosome 6 (Genotype Tissue Expression, rs4478449))
PPME1, UCP2 (chr11_74108105_C_T_b38; SNP on Chromosome 11 (Genotype Tissue Expression, rs6592547))
TRPM3 (chr9_70859254_A_G_b38; SNP on Chromosome 9 (Genotype Tissue Expression, rs10780979))
KATNAL2 (chr18_46918084_C_G_b38; SNP on Chromosome 18 (Genotype Tissue Expression, rs56277725))
MARCHF3 (chr5_127000977_C_T_b38; SNP on Chromosome 5 (Genotype Tissue Expression, rs10463826))
ATG16L1 (chr2_233261668_G_GT_b38; SNP on Chromosome 2 (Genotype Tissue Expression, rs200418763))
PILRA (chr7_100339858_A_G_b38; SNP on Chromosome 7 (Genotype Tissue Expression, rs112345649))
AMT (chr3_49462981_G_A_b38; SNP on Chromosome 3 (Genotype Tissue Expression, rs1106620))
XKR9 (chr8_70670131_A_G_b38; SNP on Chromosome 8 (Genotype Tissue Expression, rs34282253))
SNX19 (chr11_130896330_T_C_b38; SNP on Chromosome 11 (Genotype Tissue Expression, rs11602545))
NPIPB6 (chr16_28335819_A_C_b38; SNP on Chromosome 16 (Genotype Tissue Expression, rs2726036))
MATCAP2 (chr7_36387852_T_C_b38; SNP on Chromosome 7 (Genotype Tissue Expression, rs6976779))
APOL5 (chr22_35685923_A_C_b38; SNP on Chromosome 22 (Genotype Tissue Expression, rs5999936))

Collection: GTEx eQTL 2025
